Organism: Homo sapiens
Source: Harmonizome dataset Pathway Commons Protein-Protein Interactions
Set type: interacting protein
Association: protein-protein associations from low-throughput or high-throughput protein-protein interaction data
Measurement: association by data aggregation

Genes (24):
ELAVL1, SNAP25, PREPL, SEC11A, VAMP3, VAMP2, OXTR, SPCS3, AVPR1A, CRYAB, KMT2A, SNAP29, AVPR2, SNAP23, AVPR1B, PREP, SLCO3A1, SEC11C, TXNDC17, VAMP8, VAMP1, DLX2, SPCS2, STX3

Gene set: AVP
arginine vasopressin. This gene encodes a precursor protein consisting of arginine vasopressin and two associated proteins, neurophysin 2 and a glycopeptide, copeptin. Arginine vasopressin is a posterior pituitary hormone which is synthesized in the supraoptic nucleus and paraventricular nucleus of the hypothalamus. Along with its carrier protein, neurophysin 2, it is packaged into neurosecretory vesicles and transported axonally to the nerve endings in the neurohypophysis where it is either stored or secreted into the bloodstream. The precursor is thought to be activated while it is being transported along the axon to the posterior pituitary. Arginine vasopressin acts as a growth factor by enhancing pH regulation through acid-base transport systems. It has a direct antidiuretic action on the kidney, and also causes vasoconstriction of the peripheral vessels. This hormone can contract smooth muscle during parturition and lactation. It is also involved in cognition, tolerance, adaptation and complex sexual and maternal behaviour, as well as in the regulation of water excretion and cardiovascular functions. Mutations in this gene cause autosomal dominant neurohypophyseal diabetes insipidus (ADNDI). [provided by RefSeq, Mar 2010] (NCBI Entrez Gene Database, 551)
Link: http://www.ncbi.nlm.nih.gov/gene/551
